# channel activity

Organism: Drosophila melanogaster
Source: Gene Ontology annotations
Aspect: molecular function
Further genes annotated only to more specific terms: 412
Evidence codes: IBA biological aspect of ancestor; IEA electronic annotation; ISM sequence model; ISS sequence or structural similarity

Enables the energy-independent facilitated diffusion of a solute through a transmembrane aqueous pore or channel. Stereospecificity is not exhibited but this transport may be specific for a particular molecular species or class of molecules.

Genes annotated directly (11):
- Debcl (Death executioner Bcl-2): enables, IBA
- bib (big brain): enables, IEA; ISS PMID:15800049
- Prip (prip): enables, IEA; ISS PMID:15800049
- Drip (drip): enables, IEA
- Buffy (buffy): enables, IBA
- Eglp1 (Entomoglyceroporin 1): enables, IEA; ISS PMID:15800049
- Eglp2 (Entomoglyceroporin 2): enables, IEA; ISS PMID:15800049
- phtf (phtf): enables, ISM PMID:36803935
- Eglp3 (Entomoglyceroporin 3): enables, IEA; ISS PMID:15800049
- Eglp4 (Entomoglyceroporin 4): enables, IEA; ISS PMID:15800049
- Mpv17 (Mitochondrial inner membrane protein MPV17): enables, IBA; ISS PMID:36587049

Identifier: GO:0015267
Synonyms: channel/pore class transporter activity; nonselective channel activity
Parent terms: is a passive transmembrane transporter activity
Child terms with annotated genes: monoatomic ion channel activity (393); ammonium channel activity (2); water channel activity (7); wide pore channel activity (10); gated channel activity (327); narrow pore channel activity (12)
